lymphocyte homeostasis
Canis lupus familiaris, Gene Ontology annotations

The process of regulating the proliferation and elimination of lymphocytes such that the total number of lymphocytes within a whole or part of an organism is stable over time in the absence of an outside stimulus.

Identifier: GO:0002260
Parent terms: is a leukocyte homeostasis
Child terms with annotated genes: B cell homeostasis (5); T cell homeostasis (8)
Aspect: biological process
Evidence codes: IBA biological aspect of ancestor; IEA electronic annotation

Genes annotated directly (3):
- TNFSF13B (TNF superfamily member 13b): involved in, IBA
- WDR37 (WD repeat domain 37): involved in, IEA
- TNFSF13 (TNF superfamily member 13): involved in, IBA

Further genes annotated to more specific terms (12):
- PPP2R3C (protein phosphatase 2 regulatory subunit B''gamma)
- TNFRSF13B (TNF receptor superfamily member 13B)
- PPP2CA (protein phosphatase 2 catalytic subunit alpha)
- DOCK10 (dedicator of cytokinesis 10)
- FAS (Fas cell surface death receptor)
- FOXN1 (forkhead box N1)
- SIVA1 (SIVA1 apoptosis inducing factor)
- FADD (Fas associated via death domain)
- GPR15LG (G protein-coupled receptor 15 ligand)
- TRAF3IP2 (TRAF3 interacting protein 2)
- SIT1 (signaling threshold regulating transmembrane adaptor 1)
- GAPT (GRB2 binding adaptor protein, transmembrane)
